# detection of oxidative stress

Organism: Gallus gallus
Source: Gene Ontology annotations
Aspect: biological process
Evidence codes: IEA electronic annotation

The series of events in which a stimulus indicating oxidative stress is received and converted into a molecular signal.

Genes annotated directly (1):
- PARK7 (Parkinsonism associated deglycase): involved in, IEA

Identifier: GO:0070994
Parent terms: is a response to oxidative stress
